GO term: glucose 1-dehydrogenase [NAD(P)+] activity
Species: Macaca mulatta
Database: Gene Ontology annotations
Description: Catalysis of the reaction: beta-D-glucose + NAD(P)+ = D-glucono-1,5-lactone + NAD(P)H.
Identifier: GO:0047936
Parent terms: is a glucose dehydrogenase activity; is a oxidoreductase activity, acting on the CH-OH group of donors, NAD or NADP as acceptor
Child terms with annotated genes: glucose 1-dehydrogenase (NADP+) activity (1)
Aspect: molecular function
Evidence codes: IEA electronic annotation

Genes annotated directly (1):
- H6PD (hexose-6-phosphate dehydrogenase/glucose 1-dehydrogenase): enables, IEA

Further genes annotated to more specific terms (1):
DHDH
